Gene list: MP:0002075 abnormal coat/hair pigmentation
Species: Mus musculus
Database: Enrichr library MGI Mammalian Phenotype 2017
Set type: genes associated with a phenotype

Genes (98):
a, Adam17, Adamts20, Alg1, Aph1c, ARF2P, Arpc2, Atp7a, Atrn, Barx2, Bcl2, Bex1, Brca1, Btd, Caskin1, Casr, Cdc50b, Chic2, Cisd2, Col17a1, Col1a1, Cotl1, Cyb561, Cyp19a1, Dcp2,
Dct, Dtnbp1, Dusp7, Eda, Edar, Edaradd, Ednrb, Elovl3, Endog, Erp44, Fancl, Frem2, Gsta4, Hells, Igfbp3, KIAA1549L, Kitl, Kntc1, L1cam, Lama4, Lmna, Lyst, Mbtps1, Mc1r, Mcm2,
Mettl16, Mgrn1, Mitf, Atr, Myo10, Myo5a, Mysm1, Oat, Oca2, Ostm1, Otc, Pax3, Pde3b, Per2, Ggt1, Plxnb2, Polg, Prodh, Rab27a, Rab38, Rag1, Rcc2, Rlbp1, Rln3, Sdc2,
Setd5, Slc24a5, Slc30a4, Slc45a2, Slc6a19, Smc3, Smoc1, Snai2, Snx5, Sox10, Sparc, Srsf4, Sufu, Tbx15, Tfec, THUMPD3-AS1, Tmem79, Tmt1b, Tyr, Tyrp1, Usp39, Wdr12, Zswim5
